Organism: Rattus norvegicus
Source: miEAA, GO Annotations indirect mature

microRNAs (1):
rno-miR-1-3p

microRNA set: pentose-phosphate shunt, oxidative branch (GO:0009051)
